microRNA set: TRDC
Species: Homo sapiens
Database: miEAA, miRTarBase mature

microRNAs (1):
hsa-miR-335-5p
